GO term: endoderm development
Species: Mus musculus
Database: Gene Ontology annotations
Description: The process whose specific outcome is the progression of the endoderm over time, from its formation to the mature structure. The endoderm is the innermost germ layer that develops into the gastrointestinal tract, the lungs and associated tissues.
Identifier: GO:0007492
Parent terms: is a tissue development; is a animal gross anatomical part developmental process
Child terms with annotated genes: endoderm formation (49); mesendoderm development (6)
Aspect: biological process
Evidence codes: IDA direct assay; IEA electronic annotation; IGI genetic interaction; IMP mutant phenotype; ISS sequence or structural similarity; TAS traceable author statement

Genes annotated directly (42):
- Angpt1 (angiopoietin 1): acts upstream of or within, TAS PMID:10051567
- Angpt2 (angiopoietin 2): acts upstream of or within, TAS PMID:10051567
- Angpt4 (angiopoietin 4): acts upstream of or within, TAS PMID:10051567
- Ankrd17 (ankyrin repeat domain 17): acts upstream of or within, TAS PMID:11165478
- Apela (apelin receptor early endogenous ligand): involved in, ISS
- Arc (activity regulated cytoskeletal-associated protein): acts upstream of or within, IMP (results in development of primitive endoderm) PMID:10727859
- Bmp4 (bone morphogenetic protein 4): acts upstream of or within, IDA (occurs in extraembryonic endoderm) PMID:24835669
- Bmpr1a (bone morphogenetic protein receptor, type 1A): acts upstream of or within, IMP (results in development of definitive endoderm) PMID:15136140
- Bptf (bromodomain PHD finger transcription factor): acts upstream of or within, IMP (results in development of primitive endoderm) PMID:18974875
- Cfc1 (cryptic, EGF-CFC family member 1): acts upstream of or within, IGI with Otx2 (results in development of extraembryonic visceral endoderm) PMID:11412024
- Dab2 (disabled 2, mitogen-responsive phosphoprotein): acts upstream of or within, IMP PMID:22525672
- Dkk1 (dickkopf WNT signaling pathway inhibitor 1): acts upstream of or within, IMP (results in development of extraembryonic endoderm) PMID:18403408
- Epb41l5 (erythrocyte membrane protein band 4.1 like 5): acts upstream of or within, IMP PMID:18794329
- Ext1 (exostosin glycosyltransferase 1): acts upstream of or within, IMP PMID:10926768 | acts upstream of or within positive effect, IMP PMID:10926768
- Gdf1 (growth differentiation factor 1): acts upstream of or within, IGI with Gdf3 PMID:17936261
- Gdf3 (growth differentiation factor 3): acts upstream of or within, IMP PMID:16368929; IGI with Gdf1 PMID:17936261
- Hdac1 (histone deacetylase 1): acts upstream of or within, IDA (results in development of midgut) PMID:15060137; IMP (results in development of midgut) PMID:15060137
- Hhex (hematopoietically expressed homeobox): acts upstream of or within, IMP PMID:16364283
- Hnf1b (HNF1 homeobox B): acts upstream of or within, IMP PMID:10518495; IMP PMID:10518496; IMP PMID:18635606
- Kif16b (kinesin family member 16B): involved in, IMP PMID:21238925
- Lhx1 (LIM homeobox protein 1): acts upstream of or within, IMP (results in development of definitive endoderm) PMID:26494787
- Med12 (mediator complex subunit 12): acts upstream of or within, IMP PMID:20589884
- Mixl1 (Mix paired-like homeobox): acts upstream of or within, IMP (results in development of gut) PMID:12117810 | involved in, IEA
- Nckap1 (NCK-associated protein 1): acts upstream of or within, IMP (results in development of embryo endoderm) PMID:16831833
- Nkx2-1 (NK2 homeobox 1): acts upstream of or within, IMP PMID:10208743; IMP PMID:8557195
- Nkx2-5 (NK2 homeobox 5): involved in, TAS PMID:9621431
- Nodal (nodal growth differentiation factor): acts upstream of or within, IMP PMID:11311163
- Nog (noggin): acts upstream of or within, IDA (occurs in extraembryonic endoderm) PMID:24835669
- Notch1 (notch 1): acts upstream of or within, IMP PMID:14657333
- Onecut1 (one cut domain, family member 1): acts upstream of or within, IMP (results in development of pancreas) PMID:10825208
- Otx2 (orthodenticle homeobox 2): acts upstream of or within, IGI with Cfc1 (results in development of extraembryonic visceral endoderm) PMID:11412024
- Pax9 (paired box 9): acts upstream of or within, IMP PMID:11932925
- Pelo (pelota mRNA surveillance and ribosome rescue factor): acts upstream of or within, IDA (occurs in extraembryonic endoderm) PMID:24835669; IMP (occurs in extraembryonic endoderm) PMID:24835669
- Pthlh (parathyroid hormone-like peptide): acts upstream of or within, IDA PMID:9921650
- Smad2 (SMAD family member 2): acts upstream of or within, IGI with Smad3 PMID:15183723
- Smad3 (SMAD family member 3): acts upstream of or within, IGI with Smad2 PMID:15183723
- Smad4 (SMAD family member 4): acts upstream of or within, IMP PMID:9420335
- Sox17 (SRY (sex determining region Y)-box 17): acts upstream of or within, IMP PMID:19913509; IMP (results in development of embryo) PMID:21146513 | involved in, IMP PMID:11973269
- Tgfb1 (transforming growth factor, beta 1): acts upstream of or within, IDA PMID:9921650
- Tnrc6a (trinucleotide repeat containing 6a): acts upstream of or within, IMP (occurs in yolk sac endoderm) PMID:28811219
- Tnrc6c (trinucleotide repeat containing 6c): acts upstream of or within, IMP PMID:22187428
- Wnt8a (WNT family member 8A): acts upstream of or within, IMP PMID:16256739

Shown not to apply (1):
- Dab2 : acts upstream of or within, IMP PMID:22525672

Further genes annotated to more specific terms (43):
- Mmp2 (matrix metallopeptidase 2)
- Itga5 (integrin alpha 5 (fibronectin receptor alpha))
- Dusp2 (dual specificity phosphatase 2)
- Smim43 (small integral membrane protein 43)
- Gata4 (GATA binding protein 4)
- Inhba (inhibin beta-A)
- Itgav (integrin alpha V)
- Mmp14 (matrix metallopeptidase 14 (membrane-inserted))
- Sox7 (SRY (sex determining region Y)-box 7)
- Cdc73 (cell division cycle 73, Paf1/RNA polymerase II complex component)
- Vtn (vitronectin)
- Brd3 (bromodomain containing 3)
- Setd2 (SET domain containing 2)
- Zfp36l1 (zinc finger protein 36, C3H type-like 1)
- Col11a1 (collagen, type XI, alpha 1)
- Mmp15 (matrix metallopeptidase 15)
- Lamb3 (laminin, beta 3)
- Ctnnb1 (catenin beta 1)
- Col4a2 (collagen, type IV, alpha 2)
- Fn1 (fibronectin 1)
- Dusp4 (dual specificity phosphatase 4)
- Paf1 (Paf1, RNA polymerase II complex component)
- Lama3 (laminin, alpha 3)
- Col8a1 (collagen, type VIII, alpha 1)
- Hsbp1 (heat shock factor binding protein 1)
- Dusp1 (dual specificity phosphatase 1)
- Lamb1 (laminin B1)
- Col6a1 (collagen, type VI, alpha 1)
- Col12a1 (collagen, type XII, alpha 1)
- Gata6 (GATA binding protein 6)
- Rtf1 (RTF1, Paf1/RNA polymerase II complex component)
- Sox2 (SRY (sex determining region Y)-box 2)
- Eomes (eomesodermin)
- Ep300 (E1A binding protein p300)
- Nanog (Nanog homeobox)
- Mmp8 (matrix metallopeptidase 8)
- Mmp9 (matrix metallopeptidase 9)
- Leo1 (Leo1, Paf1/RNA polymerase II complex component)
- Dusp5 (dual specificity phosphatase 5)
- Pou5f1 (POU domain, class 5, transcription factor 1)
- Ctr9 (CTR9 homolog, Paf1/RNA polymerase II complex component)
- Hmga2 (high mobility group AT-hook 2)
- Fgf8 (fibroblast growth factor 8)
